Alicyclobacillus acidocaldarius subsp. acidocaldarius DSM 446: curated Gene Ontology annotations
Source: UniProt-GOA
Evidence codes: EXP inferred from experiment

beta-galactosidase activity (molecular function, GO:0004565)
- bglY (Beta-galactosidase BglY): enables, EXP PMID:17914606

squalene-hopene cyclase activity (molecular function, GO:0051007)
- shc (Squalene--hopene cyclase): enables, EXP PMID:2253626; enables, EXP PMID:12031670
